Myc (Myc proto-oncogene, bHLH transcription factor) (part 2 of 5)
Mus musculus, TFLink, small- and large-scale evidence

Targets, continued:
Cst7, Cst8, Cstad, Cstb, Cstdc2, Cstf1, Cstf2, Cstf2t, Cstf3, Cstl1, Ct55, Ctbp1, Ctbp2, Ctbs, Ctc1, Ctcf, Ctdnep1, Ctdp1, Ctdsp1, Ctdsp2, Ctdspl, Ctdspl2, Ctf1, Cth, Cthrc1,
Ctif, Ctla2a, Ctla2b, Ctnna1, Ctnna2, Ctnna3, Ctnnal1, Ctnnb1, Ctnnbip1, Ctnnbl1, Ctnnd1, Ctnnd2, Ctns, Ctps1, Ctps2, Ctr9, Ctrc, Cts6, Ctsa, Ctsb, Ctsc, Ctsd, Ctse, Ctsf, Ctsh,
Ctsk, Ctsl, Ctso, Ctsq, Ctss, Ctsw, Ctsz, Cttn, Cttnbp2, Cttnbp2nl, Ctu1, Ctu2, Ctxn1, Ctxn2, Ctxnd1, Cubn, Cuedc1, Cuedc2, Cul1, Cul2, Cul3, Cul4a, Cul4b, Cul5, Cul7,
Cul9, Cuta, Cutal, Cutc, Cux1, Cux2, Cwc15, Cwc22, Cwc25, Cwc27, Cwf19l1, Cwf19l2, Cwh43, Cx3cl1, Cxadr, Cxcl1, Cxcl10, Cxcl11, Cxcl12, Cxcl13, Cxcl14, Cxcl15, Cxcl16, Cxcl17, Cxcl2,
Cxcl3, Cxcl5, Cxcl9, Cxcr4, Cxcr5, Cxcr6, Cxxc1, Cxxc4, Cxxc5, Cyb561, Cyb561a3, Cyb561d1, Cyb561d2, Cyb5a, Cyb5b, Cyb5d1, Cyb5d2, Cyb5r1, Cyb5r2, Cyb5r3, Cyb5r4, Cyb5rl, Cyba, Cybc1, Cybrd1,
Cyc1, Cycs, Cyct, Cyfip1, Cyfip2, Cyhr1, Cyld, Cym, Cyp11a1, Cyp17a1, Cyp1a1, Cyp1a2, Cyp1b1, Cyp20a1, Cyp24a1, Cyp26a1, Cyp26b1, Cyp27a1, Cyp27b1, Cyp2a12, Cyp2a22, Cyp2a5, Cyp2ab1, Cyp2b10, Cyp2b13,
Cyp2b23, Cyp2b9, Cyp2c29, Cyp2c38, Cyp2c39, Cyp2c50, Cyp2c54, Cyp2c67, Cyp2c68, Cyp2c70, Cyp2d10, Cyp2d22, Cyp2d26, Cyp2d9, Cyp2e1, Cyp2f2, Cyp2g1, Cyp2j13, Cyp2j5, Cyp2j6, Cyp2j9, Cyp2r1, Cyp2s1, Cyp2u1, Cyp2w1,
Cyp39a1, Cyp3a11, Cyp3a13, Cyp3a25, Cyp3a44, Cyp3a57, Cyp3a59, Cyp46a1, Cyp4a10, Cyp4a32, Cyp4b1, Cyp4f13, Cyp4f14, Cyp4f16, Cyp4f17, Cyp4f40, Cyp4v3, Cyp51, Cyp7a1, Cyp7b1, Cyp8b1, Cypt12, Cypt14-ps, Cyren, Cyria,
Cyrib, Cys1, Cysltr1, Cysltr2, Cysrt1, Cystm1, Cyth1, Cyth2, Cyth3, Cyth4, Cytip, Czib, D130043K22Rik, D16Ertd472e, D17H6S53E, D1Pas1, D2hgdh, D3Ertd751e, D430019H16Rik, D430041D05Rik, D5Ertd579e, D630011A20Rik, D630036H23Rik, D630039A03Rik, D630044L22Rik,
D630045J12Rik, D7Ertd443e, D8Ertd738e, D930020B18Rik, D930048N14Rik, Daam1, Daam2, Dab1, Dab2, Dab2ip, Dach1, Dach2, Dact1, Dact2, Dact3, Dad1, Dag1, Dagla, Daglb, Dalrd3, Dand5, Dao, Dap, Dap3, Dapk1,
Dapk2, Dapk3, Dapl1, Dapp1, Dars1, Dars2, Daxx, Dazap1, Dazap2, Dazl, Dbf4, Dbh, Dbi, Dbil5, Dbn1, Dbndd1, Dbndd2, Dbnl, Dbp, Dbpht2, Dbr1, Dbt, Dcaf1, Dcaf10, Dcaf11,
Dcaf12, Dcaf12l1, Dcaf13, Dcaf15, Dcaf17, Dcaf4, Dcaf5, Dcaf6, Dcaf7, Dcaf8, Dcakd, Dcbld1, Dcbld2, Dcc, Dcdc2a, Dcdc2b, Dck, Dclk1, Dclk2, Dclk3, Dclre1a, Dclre1b, Dclre1c, Dcn, Dcp1a,
Dcp1b, Dcp2, Dcph1, Dcps, Dcst1, Dcstamp, Dctd, Dctn1, Dctn2, Dctn3, Dctn4, Dctn5, Dctn6, Dctpp1, Dcun1d1, Dcun1d2, Dcun1d3, Dcun1d4, Dcun1d5, Dcxr, Dda1, Ddah1, Ddah2, Ddb1, Ddb2,
Ddc, Ddhd1, Ddhd2, Ddi2, Ddias, Ddit3, Ddit4, Ddit4l, Ddn, Ddo, Ddost, Ddr1, Ddr2, Ddrgk1, Ddt, Ddx1, Ddx10, Ddx11, Ddx17, Ddx18, Ddx19a, Ddx19b, Ddx20, Ddx21, Ddx23,
Ddx24, Ddx25, Ddx27, Ddx28, Ddx31, Ddx39a, Ddx39b, Ddx3x, Ddx3y, Ddx41, Ddx42, Ddx43, Ddx46, Ddx47, Ddx49, Ddx50, Ddx51, Ddx52, Ddx54, Ddx55, Ddx56, Ddx59, Ddx6, Ddx60, Deaf1,
Decr1, Decr2, Dedd, Dedd2, Def6, Def8, Defa27, Defb1, Defb13, Defb14, Defb15, Defb2, Defb29, Defb30, Defb33, Defb34, Defb36, Defb42, Defb43, Defb46, Defb47, Defb52, Defb6, Degs1, Degs1l,
Degs2, Dek, Dele1, Dennd10, Dennd11, Dennd1a, Dennd1b, Dennd1c, Dennd2a, Dennd2b, Dennd2c, Dennd2d, Dennd3, Dennd4a, Dennd4b, Dennd4c, Dennd5a, Dennd5b, Dennd6a, Dennd6b, Denr, Depdc1a, Depdc1b, Depdc5, Depdc7,
Depp1, Deptor, Dera, Derl1, Derl2, Derl3, Derpc, Des, Desi1, Desi2, Det1, Deup1, Dexi, Dffa, Dffb, Dgat1, Dgat2, Dgat2l6, Dgcr2, Dgcr6, Dgcr8, Dgka, Dgkd, Dgke, Dgkg,
Dgkh, Dgki, Dgkk, Dgkq, Dgkz, Dglucy, Dguok, Dhcr24, Dhcr7, Dhdds, Dhdh, Dhfr, Dhh, Dhodh, Dhps, Dhrs1, Dhrs11, Dhrs13, Dhrs2, Dhrs3, Dhrs4, Dhrs7, Dhrs7b, Dhrs9, Dhtkd1,
Dhx15, Dhx16, Dhx29, Dhx30, Dhx32, Dhx33, Dhx34, Dhx35, Dhx36, Dhx37, Dhx38, Dhx40, Dhx57, Dhx58, Dhx8, Dhx9, Diablo, Diaph1, Diaph2, Diaph3, Dicer1, Dido1, Dimt1, Dio1, Dio3,
Dip2a, Dip2b, Dip2c, Dipk1a, Dipk1b, Dipk1c, Dipk2a, Diras1, Diras2, Dis3, Dis3l, Dis3l2, Disc1, Disp1, Disp2, Disp3, Dixdc1, Dkc1, Dkk1, Dkk2, Dkk4, Dkkl1, Dlat, Dlc1, Dld,
Dlec1, Dleu7, Dlg1, Dlg2, Dlg3, Dlg4, Dlg5, Dlgap1, Dlgap2, Dlgap3, Dlgap4, Dlgap5, Dlk1, Dlk2, Dll1, Dll3, Dll4, Dlst, Dlx1, Dlx2, Dlx3, Dlx4, Dlx5, Dlx6, Dmac1,
Dmac2, Dmac2l, Dmap1, Dmbx1, Dmd, Dmgdh, Dmkn, Dmp1, Dmpk, Dmrt2, Dmrta1, Dmrta2, Dmrtb1, Dmrtc1a, Dmtf1, Dmtn, Dmwd, Dmxl1, Dmxl2, Dna2, Dnaaf1, Dnaaf10, Dnaaf11, Dnaaf19, Dnaaf2,
Dnaaf3, Dnaaf4, Dnaaf5, Dnaaf6, Dnaaf8, Dnah1, Dnah10, Dnah11, Dnah12, Dnah14, Dnah17, Dnah2, Dnah3, Dnah6, Dnah7c, Dnah8, Dnah9, Dnai1, Dnai2, Dnai3, Dnai4, Dnai7, Dnaja1, Dnaja2, Dnaja3,
Dnaja4, Dnajb1, Dnajb11, Dnajb12, Dnajb13, Dnajb14, Dnajb2, Dnajb3, Dnajb4, Dnajb5, Dnajb6, Dnajb7, Dnajb9, Dnajc1, Dnajc10, Dnajc11, Dnajc12, Dnajc13, Dnajc14, Dnajc15, Dnajc16, Dnajc17, Dnajc18, Dnajc19, Dnajc2,
Dnajc21, Dnajc22, Dnajc24, Dnajc25, Dnajc27, Dnajc28, Dnajc3, Dnajc30, Dnajc4, Dnajc5, Dnajc5b, Dnajc5g, Dnajc6, Dnajc7, Dnajc8, Dnajc9, Dnal1, Dnal4, Dnali1, Dnase1, Dnase1l1, Dnase1l2, Dnase1l3, Dnase2a, Dnase2b,
Dnhd1, Dnlz, Dnm1, Dnm1l, Dnm2, Dnm3, Dnmbp, Dnmt1, Dnmt3a, Dnmt3b, Dnmt3l, Dnpep, Dnph1, Dntt, Dnttip1, Dnttip2, Doc2a, Doc2b, Doc2g, Dock1, Dock10, Dock11, Dock2, Dock3, Dock4,
Dock5, Dock6, Dock7, Dock8, Dock9, Dohh, Dok1, Dok2, Dok3, Dok4, Dok5, Dok6, Dok7, Dolk, Dolpp1, Donson, Dop1a, Dop1b, Dot1l, Dpagt1, Dpcd, Dpep1, Dpep2, Dpep3, Dpf1,
Dpf2, Dpf3, Dph1, Dph2, Dph3, Dph5, Dph6, Dph7, Dpm1, Dpm2, Dpm3, Dpp10, Dpp3, Dpp4, Dpp6, Dpp7, Dpp8, Dpp9, Dppa5a, Dpt, Dpy19l1, Dpy19l2, Dpy19l3, Dpy19l4, Dpy30,
Dpyd, Dpys, Dpysl2, Dpysl3, Dpysl4, Dpysl5, Dqx1, Dr1, Dram1, Dram2, Drap1, Draxin, Drc1, Drc10, Drc11, Drc12, Drc2, Drc3, Drc4, Drc5, Drc8, Drd1, Drd2, Drg1, Drg2,
Drgx, Drosha, Drp2, Dsc2, Dscam, Dscaml1, Dscc1, Dse, Dsel, Dsg1b, Dsg2, Dsg4, Dsn1, Dsp, Dst, Dstn, Dstyk, Dtd1, Dtd2, Dthd1, Dtl, Dtna, Dtnb, Dtnbp1, Dtwd1,
Dtwd2, Dtx1, Dtx2, Dtx3, Dtx3l, Dtx4, Dtymk, Duox2, Duoxa1, Duoxa2, Dus1l, Dus2, Dus3l, Dus4l, Dusp1, Dusp10, Dusp11, Dusp12, Dusp13, Dusp14, Dusp15, Dusp16, Dusp18, Dusp19, Dusp2,
Dusp22, Dusp23, Dusp26, Dusp28, Dusp29, Dusp3, Dusp4, Dusp5, Dusp6, Dusp7, Dusp8, Dusp9, Dut, Dux, Duxf3, Duxf4, Dvl1, Dvl2, Dvl3, Dxo, Dydc1, Dym, Dync1h1, Dync1i2, Dync1li1,
Dync1li2, Dync2h1, Dync2i1, Dync2li1, Dynll1, Dynll2, Dynlrb1, Dynlrb2, Dynlt1, Dynlt2b, Dynlt3, Dynlt4, Dynlt5, Dyrk1a, Dyrk1b, Dyrk2, Dyrk3, Dysf, Dzank1, Dzip1, Dzip1l, Dzip3, E030018B13Rik, E030025P04Rik, E030030I06Rik,
E130114P18Rik, E130116L18Rik, E130208F15Rik, E2f1, E2f2, E2f3, E2f4, E2f5, E2f6, E2f7, E2f8, E4f1, Eaf1, Eaf2, Eapp, Ear14, Ear6, Ears2, Ebag9, Ebf1, Ebf2, Ebf3, Ebf4, Ebi3, Ebna1bp2,
Ebp, Ebpl, Ecd, Ece1, Ece2, Ecel1, Ech1, Echdc1, Echdc2, Echdc3, Echs1, Eci1, Eci2, Eci3, Ecm1, Ecpas, Ecrg4, Ecscr, Ecsit, Ect2, Ect2l, Eda, Eda2r, Edar, Edaradd,
Edc3, Edc4, Eddm13, Eddm3b, Edem1, Edem2, Edem3, Edf1, Edil3, Edn1, Edn2, Ednra, Ednrb, Edrf1, Eea1, Eed, Eef1a1, Eef1akmt1, Eef1akmt2, Eef1akmt3, Eef1akmt4, Eef1b2, Eef1d, Eef1e1, Eef1g,
Eef2, Eef2k, Eef2kmt, Eefsec, Eeig1, Eeig2, Eepd1, Efcab11, Efcab12, Efcab14, Efcab3, Efcab5, Efcab6, Efcab7, Efcab9, Efcc1, Efemp1, Efemp2, Efhb, Efhc1, Efhd1, Efhd2, Efl1, Efna1, Efna2,
Efna3, Efna4, Efna5, Efnb1, Efnb2, Efnb3, Efr3a, Efr3b, Efs, Eftud2, Egf, Egfem1, Egfl6, Egfl7, Egfl8, Egflam, Egfr, Egln1, Egln2, Egln3, Egr1, Egr2, Egr3, Egr4, Ehbp1,
Ehbp1l1, Ehd1, Ehd2, Ehd3, Ehd4, Ehf, Ehhadh, Ehmt1, Ehmt2, Ei24, Eid1, Eid2, Eid2b, Eif1, Eif1a, Eif1ad, Eif1ax, Eif1b, Eif2a, Eif2ak1, Eif2ak2, Eif2ak3, Eif2ak4, Eif2b1, Eif2b2,
Eif2b3, Eif2b4, Eif2b5, Eif2d, Eif2s1, Eif2s2, Eif2s3x, Eif2s3y, Eif3a, Eif3b, Eif3c, Eif3d, Eif3e, Eif3f, Eif3g, Eif3h, Eif3i, Eif3j1, Eif3j2, Eif3k, Eif3l, Eif3m, Eif4a1, Eif4a2, Eif4a3,
Eif4b, Eif4e, Eif4e1b, Eif4e2, Eif4e3, Eif4ebp1, Eif4ebp2, Eif4ebp3, Eif4enif1, Eif4g1, Eif4g2, Eif4g3, Eif4h, Eif5, Eif5a, Eif5a2, Eif5b, Eif6, Eipr1, Elac1, Elac2, Elane, Elapor1, Elapor2, Elavl1,
Elavl2, Elavl3, Elavl4, Elf1, Elf2, Elf3, Elf4, Elf5, Elfn1, Elfn2, Elk1, Elk3, Elk4, Ell, Ell2, Ell3, Elmo1, Elmo2, Elmo3, Elmod1, Elmod2, Elmod3, Eln, Eloa, Elob,
Elobl, Eloc, Elof1, Elovl1, Elovl2, Elovl3, Elovl4, Elovl5, Elovl6, Elovl7, Elp1, Elp2, Elp3, Elp4, Elp5, Elp6, Emb, Emc1, Emc10, Emc2, Emc3, Emc4, Emc6, Emc7, Emc8,
Emc9, Emcn, Emd, Eme1, Eme2, Emg1, Emid1, Emilin1, Emilin2, Emilin3, Eml1, Eml2, Eml3, Eml4, Eml5, Eml6, Emp1, Emp2, Emp3, Emsy, Emx1, Emx2, En1, En2, Enah,
Enc1, Endod1, Endog, Endou, Endov, Eng, Engase, Enho, Enkd1, Enkur, Eno1, Eno2, Eno3, Eno4, Enoph1, Enox1, Enox2, Enpep, Enpp1, Enpp3, Enpp4, Enpp5, Enpp6, Ensa, Entpd1,
Entpd2, Entpd3, Entpd5, Entpd6, Entpd7, Entpd8, Entr1, Entrep1, Entrep2, Entrep3, Eny2, Eogt, Eomes, Ep300, Ep400, Epas1, Epb41, Epb41l1, Epb41l2, Epb41l3, Epb41l4a, Epb41l4b, Epb41l5, Epb42, Epc1,
Epc2, Epcam, Epdr1, Epg5, Epha1, Epha2, Epha3, Epha4, Epha5, Epha6, Epha7, Epha8, Ephb1, Ephb2, Ephb3, Ephb4, Ephb6, Ephx1, Ephx2, Ephx3, Ephx4, Epm2a, Epm2aip1, Epn1, Epn2,
Epn3, Epo, Epop, Epor, Eppin, Eprs1, Eps15, Eps15l1, Eps8, Eps8l1, Eps8l2, Eps8l3, Epsti1, Eral1, Erap1, Erbb2, Erbb3, Erbb4, Erbin, Erc1, Erc2, Ercc1, Ercc2, Ercc3, Ercc4,
Ercc5, Ercc6, Ercc6l, Ercc6l2, Ercc8, Ereg, Erfe, Erg, Erg28, Ergic1, Ergic2, Ergic3, Erh, Eri1, Eri2, Eri3, Erich1, Erich2, Erich3, Erich4, Erich5, Erich6, Erich6b, Erlec1, Erlin1,
Erlin2, Erln, Ermap, Ermard, Ermardl1, Ermardl2, Ermn, Ermp1, Ern1, Ern2, Ero1a, Ero1b, Erp27, Erp29, Erp44, Errfi1, Esam, Esco1, Esco2, Esd, Esf1, Esm1, Esp36, Espl1, Espn,
Espnl, Esr1, Esr2, Esrp1, Esrp2, Esrra, Esrrb, Esrrg, Ess2, Esx1, Esyt1, Esyt2, Esyt3, Etaa1, Etf1, Etfa, Etfb, Etfbkmt, Etfdh, Etfrf1, Ethe1, Etl4, Etnk1, Etnk2, Etnppl,
Ets1, Ets2, Etv1, Etv2, Etv3, Etv4, Etv5, Etv6, Eva1a, Eva1b, Eva1c, Evc, Evc2, Evi2a, Evi2b, Evi5, Evi5l, Evl, Evpl, Ewsr1, Exd1, Exd2, Exo1, Exo5, Exoc1,
Exoc1l, Exoc2, Exoc3, Exoc3l, Exoc3l4, Exoc4, Exoc5, Exoc6, Exoc6b, Exoc7, Exoc8, Exog, Exosc1, Exosc10, Exosc2, Exosc3, Exosc4, Exosc5, Exosc7, Exosc8, Exosc9, Exph5, Ext1, Ext2, Extl1,
Extl2, Extl3, Eya1, Eya2, Eya3, Eya4, Ezh1, Ezh2, Ezr, F10, F11, F11r, F12, F13a1, F13b, F2, F2r, F2rl1, F2rl3, F3, F5, F7, F8, F830016B08Rik, F8a,
F9, Fa2h, Faah, Faap100, Faap20, Faap24, Fabp1, Fabp12, Fabp3, Fabp4, Fabp5, Fabp7, Fadd, Fads1, Fads2, Fads3, Fads6, Faf1, Faf2, Fah, Fahd1, Fahd2a, Faim, Fam107a, Fam107b,
Fam110a, Fam110b, Fam110c, Fam111a, Fam114a1, Fam114a2, Fam117a, Fam117b, Fam120a, Fam120b, Fam120c, Fam124a, Fam124b, Fam131a, Fam131b, Fam131c, Fam133b, Fam135a, Fam13a, Fam13b, Fam13c, Fam149a, Fam149b, Fam151b, Fam161a,
Fam161b, Fam162a, Fam163a, Fam163b, Fam167a, Fam167b, Fam168a, Fam168b, Fam169a, Fam169b, Fam170b, Fam171a1, Fam171a2, Fam171b, Fam174a, Fam174b, Fam174c, Fam178b, Fam180a, Fam181a, Fam181b, Fam184a, Fam184b, Fam185a, Fam186a,
Fam187b, Fam193a, Fam193b, Fam199x, Fam204a, Fam20a, Fam20b, Fam20c, Fam216a, Fam217a, Fam217b, Fam219a, Fam219b, Fam220a, Fam221a, Fam221b, Fam222a, Fam222b, Fam227a, Fam227b, Fam228b, Fam229a, Fam229b, Fam234a, Fam234b,
Fam236e, Fam240b, Fam241a, Fam241b, Fam243, Fam25a, Fam32a, Fam3a, Fam3b, Fam3c, Fam43a, Fam43b, Fam47e, Fam50a, Fam50b, Fam53a, Fam53b, Fam53c, Fam72a, Fam76a, Fam76b, Fam78a, Fam78b, Fam81a, Fam89a,
Fam89b, Fam8a1, Fam90a1b, Fam91a1, Fam98a, Fam98b, Fam98c, Fan1, Fanca, Fancb, Fancc, Fancd2, Fancd2os, Fance, Fancf, Fancg, Fanci, Fancl, Fancm, Fank1, Fap, Far1, Farp1, Farp2, Fars2,
Farsa, Farsb, Fas, Fasl, Fasn, Fastk, Fastkd1, Fastkd2, Fastkd3, Fastkd5, Fat1, Fat2, Fat4, Fate1, Fau, Faxc, Fbf1, Fbh1, Fbl, Fblim1, Fbll1, Fbln1, Fbln2, Fbln5, Fbln7,
Fbn1, Fbn2, Fbp1, Fbp2, Fbrsl1, Fbxl12, Fbxl13, Fbxl14, Fbxl15, Fbxl16, Fbxl17, Fbxl18, Fbxl19, Fbxl2, Fbxl20, Fbxl21, Fbxl22, Fbxl3, Fbxl4, Fbxl5, Fbxl6, Fbxl7, Fbxl8, Fbxl9, Fbxo10,
Fbxo11, Fbxo15, Fbxo16, Fbxo17, Fbxo2, Fbxo21, Fbxo22, Fbxo24, Fbxo25, Fbxo27, Fbxo28, Fbxo3, Fbxo30, Fbxo31, Fbxo32, Fbxo33, Fbxo34, Fbxo36, Fbxo38, Fbxo4, Fbxo40, Fbxo41, Fbxo42, Fbxo43, Fbxo44,
Fbxo45, Fbxo46, Fbxo47, Fbxo48, Fbxo5, Fbxo6, Fbxo7, Fbxo8, Fbxo9, Fbxw10, Fbxw11, Fbxw13, Fbxw17, Fbxw2, Fbxw21, Fbxw27, Fbxw4, Fbxw5, Fbxw7, Fbxw8, Fbxw9, Fcamr, Fcer1a, Fcer1g, Fcf1,
Fcgbp, Fcgr1, Fcgr2b, Fcgr3, Fcgr4, Fcgrt, Fcho1, Fcho2, Fchsd1, Fchsd2, Fcmr, Fcna, Fcnb, Fcor, Fcrl1, Fcrl2, Fcrl5, Fcrla, Fcsk, Fdft1, Fdps, Fdx1, Fdx2, Fdxacb1, Fdxr,
Fech, Fem1a, Fem1al, Fem1b, Fem1c, Fen1, Fer, Fer1l4, Fer1l5, Fermt1, Fermt2, Fermt3, Ferry3, Fes, Fetub, Fev, Fez1, Fez2, Fezf1, Ffar2, Ffar3, Ffar4, Fga, Fgb, Fgd1,
Fgd2, Fgd3, Fgd4, Fgd5, Fgd6, Fgf1, Fgf10, Fgf11, Fgf13, Fgf14, Fgf15, Fgf18, Fgf2, Fgf20, Fgf21, Fgf22, Fgf23, Fgf3, Fgf4, Fgf5, Fgf7, Fgf8, Fgf9, Fgfbp1, Fgfbp3,
Fgfr1, Fgfr1op2, Fgfr2, Fgfr3, Fgfr4, Fgfrl1, Fgg, Fggy, Fgl1, Fgl2, Fgr, Fh1, Fhad1, Fhdc1, Fhip1a, Fhip1b, Fhip2a, Fhip2b, Fhit, Fhl1, Fhl2, Fhl3, Fhl4, Fhod1, Fhod3,
Fibcd1, Fibin, Fibp, Ficd, Fig4, Fign, Fignl1, Filip1, Filip1l, Fimp1, Fip1l1, Fis1, Fitm1, Fitm2, Fiz1, Fkbp10, Fkbp11, Fkbp14, Fkbp15, Fkbp1a, Fkbp1b, Fkbp2, Fkbp3, Fkbp4, Fkbp5,
Fkbp6, Fkbp7, Fkbp8, Fkbp9, Fkbpl, Fkrp, Fktn, Flacc1, Flad1, Flcn, Fli1, Flii, Flna, Flnb, Flnc, Flot1, Flot2, Flrt1, Flrt2, Flrt3, Flt1, Flt3, Flt3l, Flvcr1, Flvcr2,
Flywch1, Flywch2, Fmc1, Fmn1, Fmn2, Fmnl1, Fmnl2, Fmnl3, Fmo1, Fmo2, Fmo3, Fmo4, Fmo5, Fmr1, Fn1, Fn3k, Fn3krp, Fnbp1, Fnbp1l, Fnbp4, Fndc1, Fndc10, Fndc11, Fndc3a, Fndc3b,
Fndc3c1, Fndc4, Fndc5, Fndc7, Fndc8, Fnip1, Fnip2, Fnta, Fntb, Focad, Folh1, Folr1, Folr2, Fos, Fosb, Fosl1, Fosl2, Foxa1, Foxa2, Foxa3, Foxb1, Foxb2, Foxc1, Foxc2, Foxd1,
Foxd2, Foxf1, Foxf2, Foxg1, Foxh1, Foxi2, Foxi3, Foxj1, Foxj2, Foxj3, Foxk1, Foxk2, Foxl1, Foxl2, Foxm1, Foxn1, Foxn2, Foxn3, Foxn4, Foxo1, Foxo3, Foxo4, Foxo6, Foxp1, Foxp2,
Foxp4, Foxq1, Foxred1, Foxred2, Foxs1, Fpgs, Fpgt, Fpr-rs3, Fpr2, Fpr3, Fra10ac1, Fras1, Frat1, Frat2, Frem1, Frem2, Frem3, Frg1, Frg2f1, Frk, Frmd3, Frmd4a, Frmd4b, Frmd5, Frmd6,
Frmd8, Frmpd1, Frmpd4, Frrs1, Frs2, Frs3, Fry, Fryl, Frzb, Fsbp, Fscn1, Fscn2, Fscn3, Fsd1, Fsd1l, Fshb, Fshr, Fsip1, Fst, Fstl1, Fstl3, Fstl5, Ftcd, Ftdc1, Ftdc2,
Fth1, Ftl1, Fto, Ftsj1, Ftsj3, Fubp1, Fubp3, Fuca1, Fuca2, Fundc1, Fundc2, Fundc2b, Fuom, Furin, Fus, Fut1, Fut10, Fut2, Fut2b, Fut4, Fut7, Fut8, Fut9, Fuz, Fv1,
Fxn, Fxr1, Fxr2, Fxyd1, Fxyd2, Fxyd3, Fxyd5, Fxyd6, Fyb1, Fyb2, Fyco1, Fyn, Fyttd1, Fzd1, Fzd10, Fzd2, Fzd3, Fzd4, Fzd5, Fzd6, Fzd7, Fzd8, Fzd9, Fzr1, G0s2,
G2e3, G3bp1, G3bp2, G430049J08Rik, G430095P16Rik, G6pc1, G6pc3, G6pdx, Gaa, Gab1, Gab2, Gab3, Gabarap, Gabarapl1, Gabarapl2, Gabbr1, Gabbr2, Gabpa, Gabpb1, Gabpb2, Gabra1, Gabra2, Gabra4, Gabrb1, Gabrb3,
Gabrd, Gabrg1, Gabrg2, Gabrp, Gabrr2, Gad1, Gad2, Gadd45a, Gadd45b, Gadd45g, Gadd45gip1, Gak, Gal, Gal3st1, Gal3st4, Galc, Gale, Galk1, Galk2, Galm, Galns, Galnt1, Galnt10, Galnt11, Galnt12,
Galnt13, Galnt14, Galnt15, Galnt16, Galnt17, Galnt18, Galnt2, Galnt3, Galnt4, Galnt6, Galnt7, Galnt9, Galntl6, Galr2, Galr3, Galt, Gamt, Gan, Ganab, Ganc, Gap43, Gapdh, Gapdhs, Gapt, Gapvd1,
Gar1, Garem1, Garem2, Garin1a, Garin1b, Garin2, Garin3, Garin5a, Garnl3, Garre1, Gars1, Gart, Gas1, Gas2, Gas2l1, Gas2l2, Gas2l3, Gas7, Gask1a, Gask1b, Gata1, Gata2, Gata3, Gata3os, Gata3un,
Gata4, Gata6, Gatad1, Gatad2a, Gatad2b, Gatb, Gatc, Gatd1, Gatd3a, Gatm, Gba1, Gba2, Gbe1, Gbf1, Gbgt1, Gbp10, Gbp11, Gbp2, Gbp4, Gbp5, Gbp6, Gbp7, Gbp8, Gbp9, Gbx1,
Gbx2, Gc, Gca, Gcat, Gcc1, Gcc2, Gcdh, Gcfc2, Gcg, Gcgr, Gch1, Gchfr, Gck, Gckr, Gclc, Gclm, Gcm1, Gcm2, Gcn1, Gcnt1, Gcnt2, Gcnt3, Gcnt4, Gcsh, Gda,
Gdap1, Gdap1l1, Gdap2, Gde1, Gdf1, Gdf10, Gdf11, Gdf15, Gdf3, Gdf5, Gdf6, Gdf7, Gdf9, Gdi1, Gdi2, Gdnf, Gdpd1, Gdpd2, Gdpd3, Gdpd4, Gdpd5, Gdpgp1, Gem, Gemin2, Gemin4,
Gemin5, Gemin6, Gemin7, Gemin8, Gen1, Get1, Get3, Get4, Gfap, Gfer, Gfi1b, Gfm1, Gfm2, Gfod1, Gfod2, Gfpt1, Gfpt2, Gfra1, Gfra2, Gfra3, Gfra4, Gfral, Gfus, Gga1, Gga2,
Gga3, Ggact, Ggct, Ggcx, Ggh, Ggn, Ggnbp1, Ggnbp2, Ggps1, Ggt1, Ggt5, Ggt6, Ggt7, Ggta1, Gh, Ghdc, Ghitm, Ghr, Ghrh, Gid4, Gid8, Gigyf1, Gigyf2, Gimap1, Gimap3,
Gimap4, Gimap5, Gimap6, Gimap7, Gimap8, Gimap9, Gimd1, Gin1, Ginm1, Gins1, Gins2, Gins3, Gins4, Gip, Gipc1, Gipc2, Gipr, Git1, Git2, Gja1, Gja3, Gja4, Gja5, Gja6, Gja8,
Gjb1, Gjb2, Gjb3, Gjb4, Gjb6, Gjc1, Gjc2, Gjd2, Gjd4, Gje1, Gk, Gk2, Gk5, Gkap1, Gkn2, Gkn3, Gla, Glb1, Glb1l, Glb1l2, Glcci1, Glce, Gldc, Gldn, Gle1,
Glg1, Gli1, Gli2, Gli3, Glipr1, Glipr1l1, Glipr2, Glis1, Glis2, Glis3, Glmn, Glmp, Glo1, Glod4, Glod5, Glp1r, Glp2r, Glra1, Glra2, Glrb, Glrp1, Glrx, Glrx2, Glrx3, Glrx5,
Gls, Gls2, Glt1d1, Glt28d2, Glt6d2, Glt8d1, Glt8d2, Gltd3, Gltp, Gltpd2, Glud1, Glul, Glyat, Glycam1, Glyctk, Glyr1, Gm10032, Gm10153, Gm10160, Gm10190, Gm10271, Gm10277, Gm10300, Gm10306, Gm10308,
Gm10337, Gm10382, Gm10384, Gm10392, Gm10406, Gm10428, Gm10447, Gm10549, Gm10563, Gm10577, Gm10604, Gm10642, Gm10643, Gm10644, Gm10645, Gm10699, Gm10715, Gm10717, Gm10718, Gm10719, Gm10720, Gm10722, Gm10762, Gm10778, Gm10782,
Gm10800, Gm10837, Gm10840, Gm10912, Gm10941, Gm10944, Gm10959, Gm10961, Gm10964, Gm11027, Gm11032, Gm11042, Gm11084, Gm1110, Gm11110, Gm11115, Gm11168, Gm11175, Gm11214, Gm1123, Gm11232, Gm11437, Gm11541, Gm11627, Gm11733,
Gm11939, Gm11983, Gm11992, Gm12185, Gm12258, Gm12353, Gm12689, Gm12887, Gm13030, Gm13043, Gm13199, Gm13271, Gm13275, Gm13278, Gm13539, Gm13547, Gm13889, Gm14137, Gm14190, Gm14214, Gm14322, Gm14325, Gm14326, Gm14393, Gm14401,
Gm14403, Gm14410, Gm14418, Gm14496, Gm14548, Gm14862, Gm15217, Gm15446, Gm15517, Gm15557, Gm16181, Gm16253, Gm16485, Gm17019, Gm17067, Gm17268, Gm17324, Gm17349, Gm17402, Gm17416, Gm17535, Gm17545, Gm17581, Gm17606, Gm17655,
Gm17662, Gm19426, Gm19684, Gm20390, Gm20403, Gm2042, Gm20422, Gm20431, Gm20441, Gm20449, Gm20458, Gm20479, Gm20503, Gm20517, Gm20518, Gm20521, Gm20532, Gm20538, Gm20547, Gm20604, Gm20661, Gm20662, Gm20671, Gm20683, Gm20695,
Gm20696, Gm20708, Gm20715, Gm20721, Gm20830, Gm21028, Gm21149, Gm21411, Gm21719, Gm21731, Gm21738, Gm2174, Gm21969, Gm21974, Gm21976, Gm21981, Gm21983, Gm21985, Gm21992, Gm2237, Gm2381, Gm26566, Gm26596, Gm266, Gm26620,
Gm26920, Gm26938, Gm26965, Gm26992, Gm27021, Gm27029, Gm28036, Gm28038, Gm28041, Gm28042, Gm28043, Gm28044, Gm28047, Gm28051, Gm28053, Gm28230, Gm28308, Gm28374, Gm28539, Gm28557, Gm28778, Gm2897, Gm29394, Gm29427, Gm29609,
Gm2a, Gm3086, Gm3164, Gm3264, Gm3336, Gm3411, Gm3468, Gm3543, Gm3573, Gm3604, Gm3625, Gm3646, Gm3667, Gm37240, Gm37388, Gm3739, Gm37988, Gm38119, Gm38303, Gm4131, Gm42543, Gm42674, Gm42688, Gm42791, Gm42878,
Gm42906, Gm42957, Gm43191, Gm43302, Gm43517, Gm43518, Gm43552, Gm43720, Gm43738, Gm44503, Gm4791, Gm4841, Gm4861, Gm4894, Gm49342, Gm49486, Gm4952, Gm49948, Gm5084, Gm5089, Gm5111, Gm5113, Gm5134, Gm5141, Gm5148,
Gm5150, Gm5269, Gm527, Gm5431, Gm5444, Gm5447, Gm5464, Gm5468, Gm5475, Gm5565, Gm5600, Gm5617, Gm5627, Gm5938, Gm6034, Gm6133, Gm6525, Gm6569, Gm6658, Gm6760, Gm6793, Gm6871, Gm6899, Gm7008, Gm7247,
Gm7276, Gm7489, Gm7694, Gm773, Gm8108, Gm8113, Gm815, Gm8206, Gm826, Gm8369, Gm867, Gm9, Gm973, Gm9758, Gm9776, Gm9821, Gm9837, Gm9881, Gm9903, Gm9922, Gm9925, Gm9936, Gm9945, Gm9949, Gm9955,
Gm9958, Gm9961, Gm9978, Gm9996, Gmcl1, Gmds, Gmeb1, Gmeb2, Gmfb, Gmfg, Gmip, Gml, Gml2, Gmnn, Gmppa, Gmppb, Gmpr, Gmpr2, Gmps, Gna11, Gna12, Gna13, Gna14, Gna15, Gnai1,
Gnai2, Gnai3, Gnal, Gnao1, Gnaq, Gnas, Gnat1, Gnat2, Gnaz, Gnb1, Gnb1l, Gnb2, Gnb3, Gnb4, Gnb5, Gne, Gng10, Gng11, Gng12, Gng13, Gng2, Gng3, Gng4, Gng5, Gng7,
Gng8, Gngt2, Gnl1, Gnl2, Gnl3, Gnl3l, Gnmt, Gnpat, Gnpda1, Gnpda2, Gnpnat1, Gnptab, Gnptg, Gnrh1, Gns, Golga1, Golga2, Golga3, Golga4, Golga5, Golga7, Golga7b, Golgb1, Golim4, Golm1,
Golm2, Golph3, Golph3l, Golt1a, Golt1b, Gon4l, Gon7, Gopc, Gorab, Gorasp1, Gorasp2, Gosr1, Gosr2, Got1, Got1l1, Got2, Gp5, Gp9, Gpaa1, Gpalpp1, Gpam, Gpank1, Gpat3, Gpat4, Gpatch1,
Gpatch11, Gpatch2, Gpatch2l, Gpatch3, Gpatch4, Gpatch8, Gpbar1, Gpbp1, Gpbp1l1, Gpc1, Gpc2, Gpc3, Gpc4, Gpc5, Gpc6, Gpcpd1, Gpd1, Gpd1l, Gpd2, Gper1, Gpha2, Gphn, Gphr, Gpi1, Gpkow,
Gpld1, Gpm6a, Gpm6b, Gpn1, Gpn2, Gpn3, Gpnmb, Gpr101, Gpr107, Gpr108, Gpr12, Gpr132, Gpr135, Gpr137, Gpr137b, Gpr137c, Gpr141, Gpr142, Gpr143, Gpr146, Gpr149, Gpr152, Gpr153, Gpr155, Gpr156,
Gpr157, Gpr15lg, Gpr160, Gpr161, Gpr162, Gpr173, Gpr176, Gpr179, Gpr18, Gpr180, Gpr183, Gpr19, Gpr20, Gpr21, Gpr25, Gpr26, Gpr27, Gpr3, Gpr34, Gpr35, Gpr37, Gpr37l1, Gpr39, Gpr4, Gpr45,
Gpr55, Gpr6, Gpr61, Gpr62, Gpr63, Gpr65, Gpr68, Gpr75, Gpr82, Gpr83, Gpr84, Gpr85, Gpr87, Gpr88, Gprasp1, Gprasp2, Gprasp3, Gprc5a, Gprc5b, Gprc5c, Gprin1, Gprin3, Gps1, Gps2, Gpsm1,
Gpsm2, Gpsm3, Gpt, Gpt2, Gpx1, Gpx3, Gpx4, Gpx6, Gpx7, Gpx8, Gramd1a, Gramd1b, Gramd1c, Gramd2a, Gramd2b, Gramd4, Grap, Grap2, Grb10, Grb14, Grb2, Grb7, Grcc10, Greb1, Greb1l,
Grem1, Grem2, Grep1, Grhl1, Grhl2, Grhl3, Grhpr, Gria2, Gria3, Gria4, Grid1, Grid2, Grid2ip, Grifin, Grik2, Grik3, Grik4, Grik5, Grin1, Grin2a, Grin2b, Grin2c, Grin2d, Grin3a, Grin3b,
Grina, Grip1, Grip2, Gripap1, Grk1, Grk2, Grk3, Grk4, Grk5, Grk6, Grm2, Grm3, Grm4, Grm6, Grm7, Grm8, Grn, Grp, Grpel1, Grpel2, Grsf1, Grtp1, Grwd1, Grxcr2, Gsap,
Gsc, Gsc2, Gsdmd, Gsdme, Gse1, Gsg1, Gsg1l2, Gsk3a, Gsk3b, Gskip, Gsn, Gspt1, Gspt2, Gsr, Gss, Gsta1, Gsta2, Gsta3, Gsta4, Gstcd, Gstk1, Gstm1, Gstm2, Gstm3, Gstm4,
Gstm5, Gstm6, Gstm7, Gsto1, Gsto2, Gstp1, Gstp2, Gstp3, Gstt1, Gstt2, Gstt3, Gstz1, Gsx1, Gtf2a1, Gtf2a1l, Gtf2a2, Gtf2b, Gtf2e1, Gtf2e2, Gtf2f1, Gtf2f2, Gtf2h1, Gtf2h2, Gtf2h3, Gtf2h4,
Gtf2h5, Gtf2i, Gtf2ird1, Gtf2ird2, Gtf3a, Gtf3c1, Gtf3c2, Gtf3c3, Gtf3c4, Gtf3c5, Gtf3c6, Gtpbp1, Gtpbp10, Gtpbp2, Gtpbp3, Gtpbp4, Gtpbp6, Gtpbp8, Gtse1, Gtsf1, Gtsf1l, Guca1a, Guca2a, Guca2b, Gucd1,
Gucy1a2, Gucy1b1, Gucy1b2, Gucy2c, Guf1, Guk1, Gulp1, Gusb, Gxylt1, Gxylt2, Gyg1, Gypa, Gypc, Gys1, Gys2, Gzf1, Gzma, Gzmb, Gzme, Gzmk, Gzmm, Gzmn, H13, H1f0, H1f1,
H1f10, H1f2, H1f3, H1f4, H1f5, H1f6, H1f8, H1f9, H2-Aa, H2-Ab1, H2-D1, H2-DMa, H2-DMb1, H2-DMb2, H2-Eb1, H2-Eb2, H2-K1, H2-M10.1, H2-M10.3, H2-M11, H2-M3, H2-M5, H2-M9, H2-Oa, H2-Ob,
H2-Q1, H2-Q10, H2-Q6, H2-Q7, H2-T10, H2-T22, H2-T23, H2-T24, H2-T3, H2-T5, H2ab3, H2ac10, H2ac11, H2ac12, H2ac13, H2ac15, H2ac18, H2ac20, H2ac21, H2ac22, H2ac23, H2ac25, H2ac4, H2ac6, H2ac7,
H2ac8, H2aj, H2ap, H2ax, H2az1, H2az2, H2bc12, H2bc14, H2bc18, H2bc21, H2bc22, H2bc27, H2bc3, H2bc4, H2bc7, H2bc9, H2bl1, H3-3a, H3c1, H3c2, H4c1, H60b, H60c, H6pd, Haao,
Habp2, Habp4, Hacd1, Hacd2, Hacd3, Hacd4, Hace1, Hacl1, Hacl2, Hadh, Hadha, Hadhb, Hagh, Haghl, Hal, Hamp, Hamp2, Hand1, Hao1, Hao2, Hap1, Hapln1, Hapln2, Hapln3, Hapln4,
Harbi1, Hars1, Hars2, Has2, Has3, Haspin, Hat1, Haus1, Haus2, Haus3, Haus4, Haus5, Haus6, Haus7, Haus8, Havcr1, Havcr2, Hax1, Hba-a1, Hbb-bh1, Hbb-bh2, Hbegf, Hbp1, Hbq1a, Hbq1b,
Hbs1l, Hc, Hcar1, Hcar2, Hccs, Hcfc1, Hcfc1r1, Hcfc2, Hck, Hcls1, Hcn1, Hcn2, Hcn3, Hcn4, Hcrtr1, Hcrtr2, Hcst, Hdac1, Hdac10, Hdac11, Hdac2, Hdac4, Hdac5, Hdac6, Hdac7,
Hdac8, Hdac9, Hdc, Hddc2, Hddc3, Hdgf, Hdgfl2, Hdgfl3, Hdhd2, Hdhd3, Hdhd5, Hdlbp, Hdx, Heatr1, Heatr3, Heatr5a, Heatr5b, Heatr6, Hebp1, Heca, Hectd1, Hectd2, Hectd3, Hectd4, Hecw1,
Hecw2, Heg1, Helb, Hells, Helq, Helz, Helz2, Hemgn, Hemk1, Hemk2, Henmt1, Hepacam2, Herc1, Herc2, Herc3, Herc4, Herc6, Herpud1, Herpud2, Hes1, Hes2, Hes3, Hes5, Hes6, Hes7,
Hexa, Hexb, Hexd, Hexim1, Hexim2, Hey2, Heyl, Hfe, Hfm1, Hgd, Hgf, Hgfac, Hgs, Hgsnat, Hhat, Hhatl, Hhex, Hhip, Hhipl1, Hhipl2, Hibadh, Hibch, Hic1, Hic2, Hid1,
Hif1a, Hif1an, Hif3a, Higd1a, Higd2a, Hikeshi, Hilpda, Hinfp, Hint1, Hint2, Hint3, Hip1, Hip1r, Hipk1, Hipk2, Hipk3, Hipk4, Hira, Hirip3, Hist1h2ap, Hivep1, Hivep2, Hivep3, Hjurp, Hjv,
Hk1, Hk2, Hk3, Hkdc1, Hlcs, Hlf, Hltf, Hlx, Hmbox1, Hmbs, Hmces, Hmcn1, Hmcn2, Hmg20a, Hmg20b, Hmga1, Hmga2, Hmgb1, Hmgb2, Hmgb3, Hmgcl, Hmgcll1, Hmgcr, Hmgcs1, Hmgcs2,
Hmgn1, Hmgn2, Hmgn3, Hmgn5, Hmgxb3, Hmgxb4, Hmmr, Hmox1, Hmox2, Hmx1, Hmx2, Hmx3, Hnf1a, Hnf1b, Hnf4a, Hnmt, Hnrnpa0, Hnrnpa1, Hnrnpa2b1, Hnrnpa3, Hnrnpab, Hnrnpc, Hnrnpd, Hnrnpdl, Hnrnpf,
Hnrnph1, Hnrnph2, Hnrnph3, Hnrnpk, Hnrnpl, Hnrnpll, Hnrnpm, Hnrnpr, Hnrnpu, Hnrnpul1, Hnrnpul2, Hoga1, Homer1, Homer2, Homer3, Homez, Hook1, Hook2, Hook3, Hopx, Hormad1, Hormad2, Hoxa1, Hoxa10, Hoxa11,
Hoxa2, Hoxa3, Hoxa4, Hoxa5, Hoxa7, Hoxa9, Hoxb1, Hoxb2, Hoxb3, Hoxb4, Hoxb5, Hoxb6, Hoxb7, Hoxb9, Hoxc10, Hoxc11, Hoxc12, Hoxc13, Hoxc4, Hoxc5, Hoxc6, Hoxc8, Hoxc9, Hoxd1, Hoxd10,
Hoxd12, Hoxd13, Hoxd3, Hoxd4, Hoxd8, Hoxd9, Hp, Hp1bp3, Hpca, Hpcal1, Hpcal4, Hpd, Hpdl, Hpf1, Hpgd, Hpgds, Hpn, Hprt1, Hps1, Hps3, Hps4, Hps5, Hps6, Hpse, Hpx,
Hr, Hras, Hrc, Hrct1, Hrg, Hrh1, Hrh2, Hrh3, Hrk, Hrnr, Hrob, Hs1bp3, Hs2st1, Hs3st1, Hs3st3a1, Hs3st3b1, Hs3st5, Hs3st6, Hs6st1, Hs6st2, Hs6st3, Hsbp1, Hscb, Hsd11b1, Hsd11b2,
Hsd17b10, Hsd17b11, Hsd17b12, Hsd17b13, Hsd17b14, Hsd17b2, Hsd17b3, Hsd17b4, Hsd17b6, Hsd17b7, Hsd17b8, Hsd3b1, Hsd3b2, Hsd3b3, Hsd3b5, Hsd3b6, Hsd3b7, Hsdl1, Hsdl2, Hsf1, Hsf2, Hsf2bp, Hsf3, Hsf4, Hsf5,
Hsfy2, Hsh2d, Hsp90aa1, Hsp90ab1, Hsp90b1, Hspa12a, Hspa12b, Hspa13, Hspa14, Hspa1a, Hspa1b, Hspa1l, Hspa2, Hspa4, Hspa4l, Hspa5, Hspa8, Hspa9, Hspb1, Hspb2, Hspb3, Hspb6, Hspb7, Hspb8, Hspb9,
Hspbap1, Hspbp1, Hspd1, Hspe1, Hspg2, Hsph1, Htatip2, Htatsf1, Htr1a, Htr1b, Htr1d, Htr2a, Htr2b, Htr3a, Htr4, Htr6, Htr7, Htra1, Htra2, Htra3, Hunk, Hus1, Hus1b, Huwe1, Hvcn1,
Hyal1, Hyal2, Hyal3, Hycc1, Hycc2, Hydin, Hyi, Hykk, Hyls1, Hyou1, Hypk, Iah1, Iapp, Iars1, Iars2, Iba57, Ibtk, Ica1, Ica1l, Icam1, Icam2, Icam4, Icam5, Ice1, Ice2
